Organism: Caenorhabditis elegans
Source: Gene Ontology annotations
Aspect: biological process
Evidence codes: IBA biological aspect of ancestor; IMP mutant phenotype

Genes annotated directly (3):
- npp-7 (RanBP2-type domain-containing protein): involved in, IMP PMID:28122936
- npp-19 (Nucleoporin NUP35): involved in, IMP PMID:28122936
- cdc-14 (Tyrosine-protein phosphatase cdc-14): involved in, IBA

Further genes annotated to more specific terms (2):
egl-46 egl-44

GO term: regulation of exit from mitosis
Any process involved in the progression from anaphase/telophase to G1 that is associated with a conversion from high to low mitotic CDK activity.
Identifier: GO:0007096
Parent terms: is a regulation of mitotic cell cycle phase transition
Regulates: regulates exit from mitosis
Child terms with annotated genes: positive regulation of exit from mitosis (2)
